smooth muscle tissue development (GO:0048745)
Rattus norvegicus, miEAA, GO Annotations indirect mature

microRNAs (1):
- rno-miR-208a-3p
